# CCLFPEDS0003T

Organism: Homo sapiens
Source: Harmonizome dataset DepMap CRISPR Gene Dependency
Set type: cell line
Association: gene-cell line associations by sensitivity of cell line to gene knockdown
Measurement: relative cell proliferation

Undifferentiated Pleomorphic Sarcoma/Malignant Fibrous Histiocytoma/High-Grade Spindle Cell Sarcoma cell line (Cancer Dependency Map)

Genes (821):
ZNF548, GLRB, ZNF561, OXTR, F2RL1, BMP2, PDE6A, ATXN1, ASAH2, CDK19, LGALS12, DGKB, MLN, PHYHIP, ASPH, ZNF395, RARB, SLC9A9, SOCS7, CDKN2D, PDPN, ACTN4, PCDHA2, CLDN23, CACNG1,
NUTM2F, SPATA20, NCK1, PDIA6, CDCA7L, TSPYL4, ATXN1L, PRKAR2B, FGF13, ZBTB24, TENT4A, SIX4, OR52B6, CYGB, ATP6V1E2, TRMT1L, BMP8A, STK11IP, ZNF662, SPMIP4, GUCY1A2, DDX4, RAB39B, SLITRK6, DSPP,
VWA8, ARL14, ZNF324, DPH7, APOL5, LCN9, SCTR, ADGRA3, VCAN, ARL5C, STIM2, IFNAR1, CTNNA2, DMD, REEP6, CCR9, B3GNT9, MUC6, IGF2, SLC26A11, PIK3IP1, FHIP2B, CPEB2, ZMAT1, SATL1,
ACE, DAOA, EDEM2, H2BC1, CEACAM7, LDOC1, RAPGEF3, BLID, FOXN3, POU3F3, KIR3DL3, NETO2, DCLK1, DDAH2, TAS2R9, GPSM1, GASK1B, CARD16, LRIG1, FIGN, LY96, TMEM259, SORCS3, ZSCAN32, IL40,
IGSF21, PPFIA3, C16orf95, RASD1, TMCO4, GDA, MAPRE3, PHF3, BOLL, ATOSA, OR6V1, THBD, FAM174C, KRT12, FAT2, PFN3, FAM174A, C18orf63, SEC14L6, BICRA, LRRC74A, TMOD1, HDIP1, ITGA9, SNAI1,
SIGLEC6, C1orf226, UGT1A7, LYPD4, OR2L2, IDI2, GPR27, NYX, FAM124A, RUFY2, CSNK1D, FAM187B, LMO7, HDHD5, NLRP14, OR10J1, ALOX12B, GBP4, AP1M2, UNKL, ACTN1, GUCA1B, TMEM196, FLT1, ADI1,
OR2G3, IRX2, BCAT2, EML5, ZNF324B, IFRD2, ALDH1A2, RNF186, C8orf88, SNX3, RNF215, TNFSF9, FSTL5, PI15, LRRC42, CYP4B1, CCL23, HAVCR1, ISM2, CSAD, IL17RC, DUSP28, FBXO3, MOK, DYNLRB2,
BRINP2, OR51G2, LACRT, ALKBH7, C3orf80, CCN4, ANKAR, ATG13, LY9, SH2D7, HACE1, FAM221A, NKD1, SLC34A1, PPT2, SPMIP8, SLC22A1, RNF44, HABP4, IL1RAP, PON1, CDC14B, LOXL3, GNGT1, OR51T1,
PTK6, DPYD, SLC30A6, ZMYM4, MFHAS1, E2F2, TSBP1, CLTB, AADACL3, OR2A25, CD37, FEZF1, FERD3L, ATF6B, WASF1, CCDC148, TBC1D31, ZBED3, AMZ2, GLYAT, OR7A5, MBD4, OR4B1, PODXL2, SKIDA1,
EPN2, ZGRF1, AKR1E2, NDUFV3, UQCC4, ADPGK, GSPT2, NXPH1, OR5B17, NDRG3, FOXF2, TCEAL3, GNRH2, NR2C2, LORICRIN, DDIT4L, RALGDS, LONRF2, MINDY4, PKDREJ, CPE, MKKS, NWD1, MANEAL, SLX4IP,
P2RX7, RBBP9, SPINK5, KLHL27, NHLRC1, TRAM2, OR2V1, PRSS36, DCAF8L2, TOP2B, CUTA, PPP1R13L, OR56A3, ABHD1, RNF152, IRX6, NRN1, OR51B5, MORC3, LIX1, DENND1A, NLRP6, NFXL1, ELFN1, FAM120B,
H4C13, ISL2, HLA-A, CYSTM1, DKK1, OR5M9, TRPM6, SERINC3, FNDC10, CRLF3, OR5M8, IFT80, MAP10, STS, AK7, C6orf118, ZNF563, SIX5, CCDC40, BBIP1, NRSN2, LRRC70, RBMS1, CAMK2D, UNC45B,
ULK2, SLC14A1, HSD17B13, THUMPD3, MMP3, RNFT2, SYP, DSC3, KCNJ16, FAM43B, VWA3A, GALNT12, SLC22A5, SLC16A6, ZC3HC1, TPPP3, NAIF1, KCNMB4, MORC1, PNPLA6, IL17RA, SAGE1, OR52H1, CAMKK2, DUOX2,
FAM47C, UGGT2, ATG10, SH3PXD2A, OR1M1, DCP1B, ZNF17, DLK1, GAPT, GLDN, ACVR2B, PSMD5, KCNAB1, TSPAN1, ARFGEF1, SALL4, MESP2, ZNF425, TCF24, C10orf90, HOXD11, HTR1D, SEL1L2, RBM34, PXMP2,
TREM1, DPF3, RILPL1, SOX15, ZNF277, EEF1E1, CIB4, EFCAB7, HDHD3, CDC50B, MEX3B, STAU2, FUT6, ESRRB, ACKR3, EIF2D, RHEX, HOXA1, TRMU, BLOC1S6, MAB21L2, TOR3A, ISG15, DACH1, LAIR1,
SOX2, MACROD2, DIABLO, PIWIL2, TDRD12, GRXCR1, MAFB, LMAN2, GNG4, ADCYAP1R1, ABI2, ATP6V0E2, AKIP1, RBL1, SAMD4A, TMOD4, PEX11A, TNFRSF12A, SRR, BPIFB2, COPS9, AEN, DNAH2, FBP1, NSMF,
CYP2J2, C6orf141, MALSU1, FOXL2NB, FGF2, PGR, EPHA7, ASAP3, CHSY1, CNTROB, NLGN1, ANKRD6, MTX3, ZEB1, FANCD2, RET, BRWD1, IL16, BTN2A1, TASOR2, DENND5A, PUS1, NKD2, MAB21L1, PIK3R2,
SPAG6, LEPROTL1, LTBR, NRP2, GPR107, FGFBP3, ARL4A, HPSE2, ATP13A2, PLN, ZNF589, ZNF582, CDH4, SMIM29, OR51E1, DGLUCY, STKLD1, MTHFSD, DGAT2, TAS2R50, UNG, CHPF, MOXD1, GPR155, PRAMEF2,
IGF2BP3, SLC16A8, PP2D1, SMKR1, XPO6, ATRX, GDPD5, BCDIN3D, GNB3, MATCAP2, HYLS1, LHFPL6, DYRK1A, GUCY2C, KLHDC4, MTCH2, FAM153A, C12orf75, SLC2A13, OR2L3, TMIGD3, OR8B2, SLC35F2, MMP11, OXLD1,
PAIP1, APEX2, KRTAP20-2, PCDHA5, AMIGO2, ENPP5, FEZ2, NT5C, MAGEB10, ZNF623, FBXO46, CREB5, FUZ, C4orf17, TJP2, INTU, CCDC8, KAT2B, EEA1, UNC13D, EID2, STOX1, DNAJB11, OR2K2, ARK2N,
ZNF79, OR2J2, CNNM3, PTTG1IP, SLC17A1, SPN, CYP3A7, CHCHD10, KDELR1, TMEM86B, PDLIM7, RSPO3, DNAJB13, MFSD11, CBLN2, SCT, HNRNPH2, IRS4, F3, AK5, CA13, RASA2, DLX1, TMEM205, SERPIND1,
NYAP1, CCDC9, TUB, MEP1B, NPTX2, CIC, SCNN1A, CPEB1, ZNF711, ARHGEF19, USP4, VMAC, ORAI2, B3GLCT, PNPLA7, THNSL1, CBY2, DAPK3, EOLA2, IL1R2, ZNF564, IGFBP2, HPN, EXTL1, STK11,
MUC15, CAPN7, LMF2, COP1, CEP295, ZNF517, SPACA9, ADH1B, POLN, STK32C, GLB1L, TMPO, SLIRP, MRFAP1L1, MUC16, NDUFA5, CARF, MRPL13, SERTM1, CENPU, COX7A2L, SCARF1, SMARCD2, ABCA5, ANXA1,
RAB33B, WDR83OS, PINX1, CDC42EP4, ARMC2, SST, LLGL2, KIAA1549, ENPP3, OR4C6, GNG7, FAM131C, FAM219A, H1-8, ZNF417, TMEM223, H3C6, TP53INP1, RAB13, NUDT11, HOOK2, ARID3B, GPR176, CBX5, TTYH1,
RABGAP1L, CCL11, PPM1G, IGDCC4, CENPX, KRTAP10-3, CD200R1L, NEDD4, CCR10, TIMP1, TBC1D24, SHC1, ANKRD34A, ANKRD40, OR6N1, ZNF527, CACNG2, TMEM50B, GPR142, ETV2, MXRA5, POU4F1, GFY, SH2D5, LRRC71,
KIAA0319, HELB, EPM2AIP1, ZSCAN30, ZNF367, TRIM47, SMIM7, ANKS4B, DEFB136, TUSC3, SPTSSB, FLYWCH1, RNF214, DUSP3, SLC30A9, FAM193B, ZC3H14, SLC30A10, CBY1, CATSPERE, FOLH1, KRTAP20-1, C12orf42, VPS13C, TRIM38,
TATDN1, GRHL3, CEACAM21, CPB2, FBXW9, MRNIP, ESR2, CUBN, HDGFL2, C11orf71, ACD, SAV1, IL20, KCTD11, SLC15A4, FLT3LG, WFDC9, BABAM1, IL24, MBNL1, ZSCAN9, PPFIBP1, CCDC106, MYL3, MPND,
PPM1H, CTSA, GAL3ST3, NEIL3, STK38L, MYOF, TLX3, YWHAH, RANBP3, PSG5, MAGEC1, SFT2D2, MIEN1, TNC, CLDN11, DNAH1, OR6Q1, SIRT7, TRIM33, SLC22A7, CDKN1B, RBM6, PPM1D, NDEL1, LGR5,
NAXE, LSM1, BAG6, CA3, USP53, RAVER1, MRAP, MVB12A, PLPP7, ZC3HAV1, DAXX, RTKN2, ROR1, PRLHR, FAR1, PLEKHG1, DEPTOR, ARSA, GABBR1, PTF1A, ZNF135, CHD1L, STYXL1, LRFN4, GPR132,
TRABD2B, HR, ZNF219, KLF6, ATP6V1G2, BICD2, TRAM1L1, PATE3, TARM1, BTBD9, FGF12, TCEAL1, PLEC, USP25, DNMT3L, GOLGA6B, LRRC7, FAM76B, SNAP29, PGAP6, HES5, MCUR1, BEND5, ST6GALNAC6, APC,
POU2F1, UBE2G1, KRTAP17-1, PURB, IRS2, XDH, SGIP1, KANSL1L, GPSM3, FAM178B, PCYOX1, EVX2, BMF, ZFP1, NAF1, CMSS1, PCDHGB6, RCN2, OR2B6, TBC1D8, SIRAL2, SCAI, DOK6, LMBRD2, RBM45,
CXCL10, NPB, FOXK2, PHF10, KBTBD3, ERMN, LRRC38, KMO, OR4S2, ETNK2, ZNF680, ETFA, PLEKHG5, CCDC13, PEF1, S100A10, GGA2, COMTD1, CHTF18, RAD54L2, ZNF844, HAPLN4, AAK1, VSIG2, TDRD6,
ADAM7, C12orf43, AGO2, LMOD3, ASGR2, SUSD1, RHOB, DHRS12, ZNF551, GABRA6, OTC, GLRA3, H4C3, HK1, ARID1B, ENHO, LGALS14, SLC7A1, TMEM38A, ZSCAN18, ZNF439

Link: https://depmap.org/portal/cell_line/ACH-001164
